Organism: Drosophila melanogaster
Source: Alliance of Genome Resources curated wild-type expression

Genes expressed here (1):
- RluA-1 (RluA pseudouridine synthase 1): (third instar larval stage, in situ reporter) PMID:33028630

Structure: larval abdominal dorsal multidendritic neuron dda1
Dendritic arborizing neuron whose cell body is located dorsal to the ddaB neuron in the abdominal segments. Its dendritic arborization projects relatively deep below the cuticle to trachea or muscles. The formation of this neuron depends on the expression of the amos gene (FBgn0003270). It outputs to the ipsilateral larval Jaam2 and contralateral Jaam3 neurons, A27j neuron, and ipsi- and contralateral A02b neuron.
Identifier: FBbt:00111650
Synonyms: dmd1
Parent terms: is a dendritic arborizing neuron; is a abdominal dorsal multidendritic neuron
